Organism: Homo sapiens
Source: Alliance of Genome Resources disease annotations
Evidence codes: IAGP association of genotype and phenotype

Associated genes (1):
- MECP2 (methyl-CpG binding protein 2): implicated, IAGP

Disease: X-linked intellectual disability-psychosis-macroorchidism syndrome
A syndromic X-linked intellectual disability characterized by moderate intellectual deficit, manic-depressive psychosis, pyramidal signs and macroorchidism that has material basis in mutation in the MECP2 gene on chromosome Xq28.
Identifier: DOID:0060827
Synonyms: INTELLECTUAL DEVELOPMENTAL DISORDER, X-LINKED, SYNDROMIC 16; Lindsay-Burn syndrome; mental retardation with psychosis, pyramidal signs, and macroorchidism; MRX16; MRX79; MRXS13
Parent terms: is a syndromic X-linked intellectual disability; is a syndrome; is a psychotic disorder; is a Muscle Spasticity
